pla2g7
Homo sapiens, Harmonizome dataset GeneRIF Biological Term Annotations

phospholipase A2, group VII (platelet-activating factor acetylhydrolase, plasma). The protein encoded by this gene is a secreted enzyme that catalyzes the degradation of platelet-activating factor to biologically inactive products. Defects in this gene are a cause of platelet-activating factor acetylhydrolase deficiency. Two transcript variants encoding the same protein have been found for this gene.[provided by RefSeq, Dec 2009] (NCBI Entrez Gene Database, 7941)

Set type: biological term
Association: gene-biological term associations from literature-supported statements describing functions of genes
Measurement: association by literature curation

Genes (5):
CYP4F8 EPHX2 HPGD PLA2G15 PLA2G7
